Transcription factor: VDR (vitamin D receptor) (part 3 of 4)
Species: Homo sapiens
Database: UniBind robust binding sites
Method: ChIP-seq peaks with a well-placed motif match, within 1000 bases of a transcription start site; from most of the collection's experiments

Genes with a site, most supported first, continued:
ENSG00000259164, AHSA1, VIPAS39, ISM2, ALKBH1, SLIRP, ENSG00000284959, AL136040.2, FLRT2-AS1, LINC02328, GALC, ENSG00000275198, CALM1, LINC02321, GPR68, CCDC88C, ENSG00000258446, CCDC88C-DT, CPSF2, NDUFB1, AL133240.1, GOLGA5, BTBD7, UNC79, PRIMA1,
PPP4R4, SERPINA2, SYNE3-AS1, GLRX5, SNHG10, PAPOLA, ENSG00000260806, BCL11B, ENSG00000289137, CCDC85C, AL160313.1, HHIPL1, RNU1-47P, ENSG00000258504, SLC25A29, WARS1, WDR25, LINC02285, LOC124903386, ZNF839, CINP, TECPR2, ANKRD9, RCOR1, CDC42BPB,
ENSG00000289207, ENSG00000288610, BAG5, COA8, ENSG00000256500, ATP5MJ, MIR203A, MIR203B, ENSG00000258748, ENSG00000289840, KIF26A, INF2, AL583722.4, AKT1, ZBTB42, LOC124903398, BTBD6, BRF1, PACS2, ENSG00000279495, TEX22, CRIP2, CRIP1, ENSG00000257341, TEDC1,
IGHVIII-82, ENSG00000290399, TUBGCP5, SNORD116-8, SNORD115-12, UBE3A, ATP10A, LINC02346, GOLGA8M, PDCD6IPP2, ENSG00000291258, APBA2, ENSG00000252868, LOC100420707, MTMR10, ENSG00000259720, TRPM1, LINC02352, GREM1, FMN1, AVEN, EMC7, PGBD4, SLC12A6, GOLGA8B,
AQR, CDIN1, TSLIG3B, LOC105370777, FSIP1, LOC105370941, GPR176, GPR176-DT, SRP14, SRP14-DT, ENSG00000259409, DISP2, ENSG00000289148, IVD, RAD51, RAD51-AS1, DNAJC17, ZFYVE19, SPINT1, SPINT1-AS1, VPS18, INO80, EXD1, CHP1, NDUFAF1,
ITPKA, LOC105370792, EHD4, PLA2G4E-AS1, CAPN3, SNAP23, CDAN1, MAPDA, LCMT2, TP53BP1, MAP1A, ELL3, SERF2, MFAP1, WDR76, CTDSPL2, ENSG00000259595, EIF3J, EIF3J-DT, SPG11, TRIM69, AC051619.6, AFG2B, ENSG00000259342, ENSG00000259354,
ENSG00000179362, DUT, DUT-AS1, CEP152, ENSG00000259700, GALK2, COPS2, ENSG00000259467, SPPL2A, AP4E1, ENSG00000273674, TIPE3, DMXL2, LYSMD2, TMOD3, MAPK6, LEO1, AC023906.3, ENSG00000259709, GNB5, ENSG00000259577, MYO5A, ATOSA, ENSG00000287500, RAB27A,
DNAAF4, DNAAF4-CCPG1, PRTG, ZNF280D, TCF12, ENSG00000285253, TCF12-DT, ALDH1A2, ENSG00000259285, AC018904.2, MINDY2, MINDY2-DT, ENSG00000259353, ENSG00000259738, FAM81A, GTF2A2, BNIP2, ENSG00000259238, ANXA2, ENSG00000273721, TLN2, TPM1, ENSG00000259498, RPS27L, AC007950.2,
PPIB, RBPMS2, SPG21, AC013553.3, PDCD7, PARP16, SNORA24B, RNU5A-1, RNU5B-1, DPP8, SLC24A1, INTS14, DENND4A, RAB11A, ENSG00000243404, SNAPC5, MIR4512, ZWILCH, RPL4, ENSG00000259347, AAGAB, IQCH, SKOR1, CLN6, ENSG00000259286,
ENSG00000259265, EWSAT1, PAQR5, PAQR5-DT, RPLP1, U3, ENSG00000245750, ENSG00000259215, LINC02205, UACA, THSD4, CT62, MYO9A, SENP8, PARP6, HEXA, HEXA-AS1, ENSG00000260729, BBS4, HIGD2B, ADPGK-AS1, NPTN, STOML1, PML, AC090826.2,
ENSG00000286696, SEMA7A, UBL7, UBL7-DT, EDC3, ULK3, FAM219B, SCAMP5, COMMD4, NEIL1, ENSG00000275645, PTPN9, ENSG00000246877, LOC101929408, FBXO22, ETFA, RCN2, TSPAN3, LOC105370906, LINGO1, CSPG4P13, DNAJA4, DNAJA4-DT, IREB2, MORF4L1,
CTSH, ANKRD34C, ANKRD34C-AS1, MTHFS, AC015871.7, ST20-MTHFS, ENSG00000288604, ZFAND6, ENSG00000277782, LOC128071545, IL16, STARD5, LOC105370921, LINC01583, RPS17, ENSG00000284803, SNHG21, AC105339.6, BTBD1, MIR4515, TM6SF1, AC024270.5, ZSCAN2, PDE8A, AKAP13,
MIR7706, KLHL25, MRPS11, MRPL46, MIR7-2, MIR3529, ABHD2, AC013565.3, RNU7-195P, ENSG00000259699, WDR93, PEX11A, MESP2, IDH2, RN7SL736P, ZNF774, CRTC3, FES, RCCD1, ENSG00000258384, ST8SIA2, CHD2, MIR3175, ENSG00000289017, RGMA,
AC108457.1, ENSG00000257060, ENSG00000259702, NR2F2, MIR1469, ENSG00000259275, ENSG00000291301, ENSG00000259664, ARRDC4, IGF1R, SYNM, ENSG00000259475, TTC23, LRRC28, ENSG00000259430, AC015712.1, GCAWKR, LRRK1, ALDH1A3-AS1, AC019254.1, AC090164.2, TM2D3, ENSG00000289028, TARS3, RHBDF1,
NPRL3, LUC7L, FAM234A, AXIN1, MRPL28, PGAP6, RPL23AP5, NME4, RAB11FIP3, AL023881.1, CAPN15, ENSG00000277142, METTL26, RHOT2, STUB1, JMJD8, WDR24, METRN, ANTKMT, CIAO3, MIR662, ENSG00000279136, LMF1, SSTR5, ENSG00000260702,
UBE2I, AC120498.9, UNKL-AS1, UQCC4, TELO2, NME3, HAGH, FAHD1, NDUFB10, RPS2, ENSG00000255513, ZNF598, BRICD5, PGP, E4F1, TBC1D24, PRSS27, PRSS22, AC003965.2, KREMEN2, LOC124900372, RNU1-22P, OR1F2P, ZNF263, TIGD7,
ZNF75A, NAA60, ENSG00000263212, IFT38, ADCY9, LINC01569, GLIS2, DNAJA3, CDIP1, ENSG00000261612, NUDT16L1, ZNF500, UBN1, GLYR1, ALG1, NAGPA, EEF2KMT, AC026458.2, ENSG00000140650, TMEM186, USP7, HAPSTR1, NUBP1, ENSG00000289073, CIITA,
MIR548H2, ENSG00000262703, ZC3H7A, RSL1D1, ENSG00000263307, SNX29, NPIPB2, ENSG00000260488, AC010333.3, MIR193BHG, PARN, PDXDC1, AC026401.1, NDE1, MARF1, MIR484, ENSG00000279415, RPS15A, SYT17, GDE1, VPS35L, KNOP1, IQCK, LYRM1, DCUN1D3,
ERI2, AF001550.1, ANKS4B, LOC105371123, ABCA15P, ENSG00000283421, UQCRC2, AC092119.2, PDZD9, CDR2, CDR2-DT, SMG1P1, RRN3P3, ENSG00000291060, AC127459.1, PALB2, DCTN5, TNRC6A, ENSG00000262587, LCMT1P1, LCMT1, LCMT1-AS1, IL4R, AC106739.1, IL21R,
XPO6, IL27, ATXN2L, AC145285.6, ENSG00000291188, ENSG00000198106, ENSG00000289029, SLC7A5P1, ENSG00000288632, AC009133.4, ENSG00000238045, ENSG00000280607, CDIPT, CDIPTOSP, AC120114.2, ASPHD1, HIRIP3, INO80E, TLCD3B, MAPK3, ENSG00000261416, ZNF48, ZNF764, ZNF689, ENSG00000289491,
ENSG00000288983, PHKG2, ZNF629, MIR762HG, MIR4519, ORAI3, ENSG00000261487, SETD1A, AC135048.3, HSD3B7, STX4, ZNF668, ZNF646, VKORC1, ENSG00000255439, ITGAX, ARMC5, AC026471.1, VPS35, ORC6, GPT2, NETO2, ENSG00000260281, PHKB, ITFG1,
ENSG00000260347, N4BP1, ENSG00000289119, LOC105371240, CNEP1R1, AC007728.3, LINC02168, SALL1, LOC105371256, MPHOSPH10P1, AKTIP, IRX3, ENSG00000245694, AC109462.1, CES1, MT1E, MT1G, NUP93, NUP93-DT, MIR138-2, CPNE2, ENSG00000260148, ARL2BP, CCDC102A, ADGRG5,
MMP15, GINS3, AC009118.2, SETD6, ENSG00000289004, BEAN1, ENSG00000260851, CMTM3, DYNC1LI2, DYNC1LI2-DT, CA7, PDP2, RRAD, PHAF1, TRADD, FBXL8, NOL3, FHOD1, PLEKHG4, LRRC36, KCTD19, ATP6V0D1, ATP6V0D1-DT, AC027682.4, ENKD1,
C16orf86, GFOD2, TSNAXIP1, RANBP10, THAP11, PSMB10, NFATC3, AC020978.4, PLA2G15, SLC7A6, SMPD3, AC099521.3, ZFP90, TANGO6, RNU7-42P, ENSG00000260914, PDF, NIP7, COG8, TERF2, PDXDC2P-NPIPB14P, PDXDC2P, ENSG00000290709, PDPR, EXOSC6,
AARS1, DDX19B, FCSK, CMTR2, LOC102723786, ZNF23, ENSG00000247324, ZNF821, DHODH, DHX38, TXNL4B, PSMD7, PSMD7-DT, AC009053.2, PDPR2P, RFWD3, TMPOP2, MLKL, FA2H, LDHD, BCAR1, TMEM231, AC025287.2, MON1B, NUDT7,
WWOX, MAF, LINC01229, MAFTRR, LINC01227, CDYL2, AC099524.1, ENSG00000289733, RN7SKP190, MLYCD, MBTPS1, ENSG00000260018, HSDL1, DNAAF1, AC010551.1, USP10, ZDHHC7, GSE1, CLMB, C16orf95, C16orf95-DT, KLHDC4, ENSG00000260498, CYBA, MVD,
SNAI3-AS1, AC138028.5, APRT, ENSG00000261226, CBFA2T3, ENSG00000256982, ACSF3, ANKRD11, ENSG00000200084, CPNE7, ENSG00000267048, DEF8, DBNDD1, GLOD4, MRM3, LOC101927727, SCARF1, AC090617.3, OVCA2, AC090617.10, SMG6, CLUH, AC005696.1, RAP1GAP2, EMC6,
TAX1BP3, HASPIN, P2RX1, ATP2A3, SPNS3, SPNS2, ENSG00000229782, ARRB2, CXCL16, RNF167, SLC25A11, PFN1, AC004771.2, CAMTA2, AC004771.3, AIPL1, PIMREG, ACADVL, DLG4, PHF23, ELP5, CTDNEP1, CHRNB1, ZBTB4, ENSG00000181222,
TNFSF12, TNFSF12-TNFSF13, NAA38, CNTROB, TRAPPC1, ENSG00000262492, GUCY2D, ENSG00000279174, BORCS6, ENSG00000279152, KRABD2, AC135178.4, RPL26, ENSG00000263809, ENSG00000288750, NDEL1, GAS7, UBB, MED9, RAI1, DRC3, TOM1L2, MIEF2, SHMT1, LGALS9C,
AKAP10, SPECC1, SPECC1-DT, LGALS9B, USP22, TMEM11, TMEM11-DT, ENSG00000289453, ENSG00000265453, WSB1, MIR4522, ENSG00000266356, KSR1, LYRM9, ENSG00000266202, NLK, ENSG00000288923, TMEM97, POLDIP2, VMA12, ENSG00000258924, PIGS, ALDOC, SPAG5, ENSG00000227543,
FLOT2, AC024267.6, MYO18A, ENSG00000264031, ABHD15, GIT1, NSRP1, AC104984.2, hsa-mir-423, MIR423, MIR3184, BLMH, CRLF3, RN7SL138P, RNF135, AC138207.4, ENSG00000264148, ENSG00000266865, LOC107984974, NF1, MIR4733HG, COPRS, UTP6, SUZ12, LRRC37B,
RHBDL3, ZNF207, MIR632, ENSG00000265614, RAD51D, SLFN11, TAF15, AC015849.2, RDM1, CCL4, LOC101927369, CCL4L2, PIGW, MYO19, MRM1, AATF, ACACA, SYNRG, AC243585.2, HNF1B, MRPL45, ARHGAP23, PSMB3, PIP4K2B, CWC25,
MIR4727, LASP1, PLXDC1, CDK12, IKZF3, MSL1, WIPF2, TOP2A, ENSG00000279806, KRT36, AC019349.1, EIF1, NT5C3B, GHDC, STAT5B, STAT5A, ENSG00000289579, NAGLU, ENSG00000266929, TUBG1, RETREG3, MIR6780A, EZH1, CNTD1, COA3,
RPL27, NBR1, ENSG00000267002, ENSG00000279602, ARL4D, CFAP97D1, MPP2, PYY, NAGS, TMUB2, ASB16-AS1, ATXN7L3, ATXN7L3-AS1, CCDC43, ENSG00000279879, DBF4B, ADAM11, GJC1, KIF18B, ENSG00000267334, NMT1, DCAKD, HEXIM1, AC142472.1, FMNL1,
ENSG00000267121, ENSG00000233483, ENSG00000267278, SPATA32, MAP3K14, ARHGAP27, ENSG00000264070, ENSG00000291175, ENSG00000261575, ENSG00000291018, GOSR2, ENSG00000261886, ENSG00000262633, ENSG00000262879, ITGB3, ENSG00000259753, EFCAB13, ENSG00000263293, SCRN2, PRR15L, NFE2L1, NFE2L1-DT, CBX1, HOXB-AS3, HOXB7,
CALCOCO2, ATP5MC1, NGFR, ENSG00000279036, MIR6165, AC006487.2, NXPH3, SPOP, FAM117A, KAT7, ENSG00000204584, ENSG00000249176, DLX4, AC009720.1, COL1A1, ENSG00000249406, SPATA20, ABCC3, ANKRD40, TOB1, TOB1-AS1, AC005920.1, AC005920.3, NME1-NME2, NME1,
NME2, AC005823.2, COX11, STXBP4, MMD, DGKE, C17orf67, TRIM25, AC015912.3, SCPEP1, LOC101927557, MRPS23, AC015813.4, VEZF1, ENSG00000280233, MKS1, LPO, LOC105371841, TSPOAP1, SUPT4H1, RNF43, ENSG00000285897, MTMR4, ENSG00000289147, RNU1-108P,
ENSG00000266561, RAD51C, TEX14, IGBP1C, TRIM37, LOC124904039, PRR11, SKA2, SMG8, MIR4729, VMP1, PTRH2, RNU6-450P, APPBP2, ENSG00000259349, BCAS3, ENSG00000289926, LINC02875, TBX4, BRIP1, MRC2, LOC107985020, CYB561, TACO1, LIMD2,
ICAM2, MILR1, POLG2, ENSG00000291117, AC037487.1, PRKCA, AC005544.1, HELZ, ENSG00000266473, PITPNC1, NOL11, BPTF, C17orf58, KPNA2, AC005332.4, ENSG00000290793, PRKAR1A, LINC01482, MAP2K6, ENSG00000230258, COG1, CPSF4L, RPL38, TTYH2, MGC16275,
KIF19, GPRC5C, CD300C, CD300LF, RAB37, NHERF1, ENSG00000266036, MIR3615, GRIN2C, MRPL58, ATP5PD, KCTD2, SLC16A5, NT5C, JPT1, SUMO2, SLC25A19, CASKIN2, LLGL2, MYO15B, UNC13D, AC087289.5, MRPL38, SRP68, GALR2,
ENSG00000267376, PRPSAP1, CYGB, SNHG16, AC015802.4, MFSD11, SRSF2, MGAT5B, LOC105371899, ENSG00000280122, SCARNA16, MIR6516, SEPTIN9, SEPTIN9-DT, AC111182.2, ENSG00000283914, SOCS3, SOCS3-DT, PGS1, ENSG00000267432, ENSG00000289922, USP36, TIMP2, C1QTNF1-AS1, LINC01978,
GAA, EIF4A3, ENSG00000279259, SLC26A11, SGSH, RNF213, ENDOV, RNF213-AS1, RPTOR, ENSG00000289764, TEPSIN, NDUFAF8, ENSG00000185168, TMEM105, AC110285.5, MIR4740, AC139149.1, FAAP100, NPLOC4, TSPAN10, HGS, ARL16, SLC25A10, P4HB, PCYT2,
NOTUM, ASPSCR1, LRRC45, MIR6787, AC132938.2, HEXD, OGFOD3, FOXK2, WDR45B, ENSG00000279613, RAB40B, ENSG00000289945, FN3KRP, ENSG00000263063, TBCD, METRNL, COLEC12, TYMS, ENSG00000176912, AP001178.1, YES1, AP000894.4, ENSG00000265179, AP000894.3, SMCHD1,
CBX3P2, MYL12B, MYL12-AS1, MIR6718, AP001496.1, EPB41L3, MTCL1, NDUFV2, ENSG00000265257, ENSG00000288939, PPP4R1, ENSG00000263627, RAB31, NAPG, AP001180.2, GNAL, IMPA2, ENSG00000266955, LOC100533852, ANKRD62, AP005264.4, AFG3L2, CEP76, PSMG2, CEP192,
ENSG00000266969, LDLRAD4, ENSG00000279962, AP006261.1, GREB1L, ESCO1, SNRPD1, ABHD3, RBBP8, AC090912.1, MIR4741, RIOK3, RMC1, ANKRD29, CABYR, OSBPL1A, ENSG00000264345, DSC2, ENSG00000265888, DSG2, RNF138, ENSG00000265008, GAREM1, LOC112268208, ZNF396,
GALNT1, RPRD1A, FHOD3, MIR5583-1, MIR5583-2, PIK3C3, SETBP1, SETBP1-DT, ENSG00000267558, ARK2N, ARK2C, ST8SIA5, ST8SIA5-DT, ENSG00000279629, ACAA2, SCARNA17, ENSG00000267322, CFAP53, CXXC1, SKA1, POLI, ENSG00000277324, C18orf54, STARD6, LOC105372126,
WDR7, TXNL1, ATP8B1-AS1, ATP8B1, AC105105.1, MALT1, MALT1-AS1, SEC11C, RELCH, PIGN, VPS4B, LOC100418959, DOK6, LOC124904358, AC015819.2, ZNF516-AS1, ENSG00000266256, ENSG00000279811, ENSG00000278330, CTDP1, CTDP1-DT, AC068473.5, AC021594.1, AC021594.2, SLC66A2,
CDC34, POLRMT, FGF22, ENSG00000267530, LOC101928450, PTBP1, AC005379.1, TMEM259, RNU6-2, CNN2, ABCA7, ENSG00000279753, SBNO2, STK11, ATP5F1D, CIRBP-AS1, C19orf25, UQCR11, ENSG00000267059, CSNK1G2, MKNK2, PLEKHJ1, SF3A2, MIR6789, PEAK3,
AC005258.2, GADD45B, GNG7, ZNF554, ZNF57, ZNF77, ENSG00000288906, TLE5, GNA11, NCLN, FZR1, MFSD12, AC005786.2, GIPC3, CACTIN, PIP5K1C, TJP3, AC016586.1, STAP2, AC007292.2, AC011498.3, UBXN6, HDGFL2, LRG1, ENSG00000267385,
AC005339.1, MYDGF, MIR7-3HG, MIR7-3, ENSG00000267484, PLIN3, KDM4B, RPL36, CATSPERD, LONP1, DUS3L, ENSG00000267299, CD70, TNFSF14, C3, TRIP10, GPR108, ZNF557, MBD3L3, ARHGEF18, ENSG00000267852, PEX11G, SAXO5, MCOLN1, PNPLA6,
STXBP2, TRAPPC5, LRRC8E, MAP2K7, AC010336.1, SNAPC2, TIMM44, AC010336.8, AC022146.2, ENSG00000167774, RPS28, NDUFA7, HNRNPM, ENSG00000279827, MYO1F, ADAMTS10, ZNF317, ZNF699, ZNF266, ENSG00000287275, ZNF426, ZNF426-DT, ZNF562, AC008759.3, ENSG00000266950,
OLFM2, P2RY11, RAVER1, AC114271.1, TYK2, PDE4A, S1PR5, MIR4748, TMED1, C19orf38, SMARCA4, TSPAN16, RAB3D, CCDC159, SWSAP1, AC024575.1, ENSG00000249840, ZNF439, ZNF763, ZNF433, ZNF433-AS1, ZNF799, ENSG00000268744, DHPS, ENSG00000285589,
GET3, MIR5684, JUNB, PRDX2, THSD8, GCDH, SYCE2, MIR6515, RAD23A, TRMT1, NACC1, STX10, IER2, ENSG00000267598, RFX1, AC022098.4, IL27RA, AC022098.2, ENSG00000141858, AC008569.1, DDX39A, PKN1, PTGER1, TECR, MIR639,
HACL2, EPHX3, AKAP8, AC005785.1, AKAP8L, RASAL3, UCA1, ENSG00000273782, TPM4, ENSG00000279198, RAB8A, FAM32A, AP1M1, AC020911.3, ENSG00000289333, KLF2-DT, KLF2, CHERP, AC008764.6, SLC35E1, LOC105372295, AC008764.7, ENSG00000279748, TMEM38A, SMIM7,
ENSG00000268790, MYO9B, HAUS8, BABAM1, ENSG00000269307, GTPBP3, BST2, BISPR, TMEM221, NIBAN3, COLGALT1, FCHO1, ARRDC2, MAST3, IFI30, RAB3A, AC005759.1, MIR3189, ELL, UBA52, UPF1, GDF1, CERS1, COPE, SUGP2,
ARMC6, SLC25A42, GATAD2A, PBX4, LPAR2, GMIP, ATP13A1, ENSG00000266904, ZNF56P, ZNF506, ENSG00000267581, ENSG00000267383, ZNF66, ZNF85, ZNF431, ZNF708, ZNF738, ZNF429, AC123912.2, ZNF99, ZNF91, LINC00662, LINC02987, ERVE-5, ENSG00000283403,
POP4, C19orf12, ENSG00000289030, CCNE1, ZNF507, PDCD5, ENSG00000289378, AC008738.3, AC008738.5, CEBPG, KCTD15, LSM14A, AC010504.1, PDCD2L, ZNF181, AC020910.5, ZNF30, ENSG00000270876, ZNF792, FXYD3, ENSG00000221857, FXYD1, ENSG00000279619, FXYD5, FFAR3,
ENSG00000288731, ENSG00000289246, FFAR2, TMEM147, TMEM147-AS1, RBM42, ZBTB32, ARHGAP33, HCST, NFKBID, TYROBP, ALKBH6, ENSG00000248101, LOC101927572, TBCB, POLR2I, ENSG00000279504, CAPNS1, ZFP82, AC092295.1, ZNF260, ZNF790, ZNF345, ENSG00000291239, ZNF875,
ZNF570, ZNF569, ZFP30, ZNF573, ENSG00000267422, SPINT2, AC005625.1, PSMD8, TSLIG3C, MAP4K1, ENSG00000267375, LGALS4, AC104534.1, ECH1, CCER2, SARS2, MRPS12, GMFG, SAMD4B, AC011445.2, RPS16, TIMM50, EID2, FBL, ZNF546,
ZNF780A, AC005614.1, ENSG00000269749, MAP3K10, AKT2, C19orf47, SERTAD1, AC010271.2, CYP2B6, AXL, HNRNPUL1, TGFB1, B9D2, AC011462.2, DMAC2, ENSG00000269800, AC243960.3, ENSG00000289298, CEACAM21, AC243960.1, CEACAM4, ZNF574, ENSG00000289115, DEDD2, CIC,
ENSG00000213904, ETHE1, PINLYP, ZNF576, IRGQ, SRRM5, ZNF428, PLAUR, ZNF283, ZNF45, ZNF221, ZNF155, ZNF230, ZNF230-DT, ZNF222, ENSG00000267022, ENSG00000267144, ZNF223, ZNF284, ZNF224, ZNF234, ENSG00000289428, CEACAM16-AS1, ENSG00000288773, ENSG00000236807,
LOC124900431, APOC2, PPP1R37, ENSG00000267348, AC005757.1, TRAPPC6A, BLOC1S3, ERCC2, POLR1G, ERCC1, RTN2, OPA3, GIPR, QPCTL, ENSG00000279407, ENSG00000267395, ENSG00000268434, IGFL3, PPP5C, CALM3, PPP5D1P, AP2S1, NPAS1, MIR3191, LOC124904731,
C5AR1, C5AR2, ENSG00000278999, LIG1, ZSWIM9, AC011466.1, EMP3, LMTK3, SPHK2, RPL18, AC022154.1, DBP, HSD17B14, PPP1R15A, FTL, KCNA7, PPFIA3, C19orf73, TRPM4, ENSG00000268157, PTH2, PIH1D1, ALDH16A1, RPL13A, RCN3,
PRR12, BCL2L12, IRF3, PRMT1, ADM5, MIR6800, PTOV1, PTOV1-AS1, KCNC3, NAPSB, NR1H2, NAPSA, ENSG00000142539, GARIN5A, EMC10, SYT3, C19orf48P, KLK6, AC011483.1, ENSG00000268849, ENSG00000290859, ENSG00000267905, ETFB, AC008750.5, NKG7,
ENSG00000269388, LINC01530, RPL9P33, SIGLEC14, ZNF613, ZNF350, ZNF432, AC011468.5, PPP2R1A, ZNF808, ZNF83, LOC122539214, ZNF888, ZNF321P, ZNF525, MYADM, ENSG00000228323, CACNG7, PRPF31, TFPT, MBOAT7, TSEN34, RPS9, ENSG00000224579, LAIR1,
ENSG00000237955, LENG9, KIR3DX1, LILRA2, LILRA1, ENSG00000225370, AC010327.8, HSPBP1, UBE2S, ISOC2, NAT14, ZNF524, FIZ1, ZNF581, U2AF2, ZNF787, ZSCAN5A, ZSCAN5A-AS1, AC006116.6, ZNF805, ZNF17, ZNF419, ENSG00000268107, ZNF773, ZNF416,
ZNF211, TPRG1LP1, ZNF671, ZNF776, ENSG00000268750, ZNF587B, ZNF417, ENSG00000269476, ZNF606, ZNF606-AS1, ZNF274, ERVK3-1, ZSCAN22, LOC105372480, ZNF837, ZNF324, RPL23AP79, ENSG00000233684, RPS7, LOC124907726, RSAD2, CMPK2, RNF144A, GRASLND, LOC105373411,
IAH1, ADAM17, ENSG00000271855, TAF1B, CYS1, HPCAL1, ODC1, ENSG00000257135, NOL10, RN7SL832P, PDIA6, AC092687.1, KCNF1, GREB1, LPIN1, AC068286.1, NBAS, DDX1, VSNL1, SMC6, GEN1, KCNS3, LINC01376, MIR4757, TTC32,
ENSG00000271991, WDR35, WDR35-DT, SDC1, RHOB, ENSG00000290108, LDAH, UBXN2A, PFN4, FAM228B, ITSN2, CENPO, PTRHD1, DNMT3A, ASXL2, KIF3C, RAB10, OST4, PREB, SLC5A6, ATRAID, ZNF513, IFT172, SUPT7L, SLC4A1AP,
MRPL33, BABAM2, RBKS, PPP1CB, LOC100505774, SPDYA, AC097724.1, TRMT61B, CLIP4, LCLAT1, NLRC4, TTC27, LTBP1, MIR4430, ENSG00000119812, VIT, HEATR5B, GPATCH11, SULT6B1, CEBPZOS, PRKD3, PRKD3-DT, QPCT, LINC03063, CDC42EP3,
ENSG00000225402, CYP1B1-AS1, ATL2, ENSG00000227028, MTA3, KCNG3, HAAO, ENSG00000288886, ZFP36L2, THADA, LRPPRC, ENSG00000288707, PPM1B, ENSG00000273106, ENSG00000285542, AC093833.1, AC009236.2, SRBD1, EPAS1, RHOQ, ATP6V1E2, SOCS5, ENSG00000222005, CALM2, ENSG00000273269,
FBXO11, LOC100506235, FOXN2, LOC105374593, ENSG00000224344, ACYP2, ENSG00000289065, EML6, ENSG00000227799, MTIF2, PRORSD1P, PNPT1, ENSG00000233723, ENSG00000228590, BCL11A, ENSG00000271707, RPL21P33, REL, REL-DT, USP34, USP34-DT, XPO1, COMMD1, TMEM17, MDH1,
WDPCP, UGP2, ENSG00000289943, VPS54, AFTPH, ENSG00000260101, ENSG00000226756, SERTAD2, LINC02245, CEP68, RAB1A, ENSG00000172974, ENSG00000273763, LOC105369167, VTRNA2-2P, PNO1, DNAAF10, PROKR1, ARHGAP25, LINC01888, ANTXR1, ANXA4, GMCL1, TIA1, SNRPG,
TIMCC, AC022201.2, ENSG00000235035, TEX261, LOC105374796, ENSG00000258881, AC007881.2, SPR, EMX1, SFXN5, CCT7, STAMBP, TET3, AC073046.1, WDR54, ENSG00000159239, C2orf81, MOGS, AC005041.5, DQX1, AUP1, HTRA2, LOC102724497, POLE4, EVA1A,
SUCLG1, ENSG00000289076, RETSAT, ELMOD3, AC062037.3, SH2D6, MAT2A, PARTICL, GGCX, VAMP8, USP39, SFTPB, MIR6071, IMMT, AC009309.1, CHMP3, RNF103, RNU2-63P, LOC105374852, KRCC1, EIF2AK3-DT, RPIA, MRPS5, ZNF892, ENSG00000289370,
FAHD2A, STARD7, ENSG00000204685, SNRNP200, CNNM3, ENSG00000289135, ANKRD23, TMEM131, INPP4A, MGAT4A, LINC02611, TXNDC9, EIF5B, REV1, AFF3, AC092667.1, CHST10, NMS, PDCL3, RNF149, MIR5696, RFX8, ENSG00000281162, ENSG00000289167, IL1R2,
IL1R1, SLC67A2, TMEM182, MRPS9, MRPS9-AS2, TGFBRAP1, TSLIG2, ENSG00000272994, AC108868.1, GCC2, LIMS1, GCC2-AS1, RANBP2, BCL2L11, FBLN7, POLR1B, CHCHD5, CKAP2L, ACTR3, AC110769.2, LOC124907878, DDX18, CCDC93, ENSG00000279227, INSIG2,
LINC01956, PTPN4, EPB41L5, RALB, CLASP1, NIFK-AS1, TSN, ENSG00000235491, AC012508.1, AC012508.2, LOC105373604, BIN1, AC110926.2, NIFKP9, ERCC3, AC068282.1, LIMS2, SFT2D3, UGGT1, ENSG00000289982, ENSG00000227632, VMA22, IMP4, PTPN18, PLEKHB2,
LINC03124, ENSG00000274353, MGAT5, RNA5SP104, MIR5590, CCNT2, ENSG00000224043, RAB3GAP1, R3HDM1, ZRANB3, DARS1, DARS1-AS1, CXCR4, AC079584.2, QTMAN-AS1, QTMAN, ZEB2, ZEB2-AS1, ENSG00000232606, ENSG00000287115, AC023128.1, LOC105373682, TNFAIP6, CACNB4, LINC01876,
NR4A2, GPD2, ACVR1C, PKP4, CCDC148, RBMS1, TANK, ENSG00000224467, PSMD14, PSMD14-DT, AC009487.1, AC009487.3, DPP4, ENSG00000230918, GALNT3, AC009495.3, CERS6, DHRS9, UBE2V1P6, PPIG, PHOSPHO2, CFAP210, ENSG00000213160, METTL5, TLK1,
DYNC1I2, SLC25A12, DLX1, AC104088.3, PDK1, ENSG00000225205, CDCA7, LOC100289479, SP3, ENSG00000289296, ENSG00000280414, RNU6-5P, CHRNA1, ENSG00000279160, MTX2, AGPS, AGPS-DT, RBM45, RNU5E-9P, OSBPL6, PRKRA, PJVK, PLEKHA3, SESTD1, CWC22,
ENSG00000236153, CERKL, ITPRID2, PPP1R1C, ZNF804A, LOC105373780, ZC3H15, ITGAV, SLC40A1, ASNSD1, ASDURF, ENSG00000286165, OSGEPL1, OSGEPL1-AS1, PMS1, ORMDL1, AKAP19, NEMP2, NEMP2-DT, MYO1B, MYO1B-AS1, NABP1, ENSG00000288900, CAVIN2, TMEFF2,
RNU6-169P, STK17B, HECW2, PGAP1, ANKRD44, ANKRD44-AS1, MOB4, HSPD1, LINC01923, TYW5, MAIP1, SGO2, BZW1, BZW1-AS1, NIF3L1, PPIL3, CFLAR-AS1, CASP8, STRADB, TRAK2, ALS2, FZD7, AC069148.1, ABI2, AC080075.1,
RAPH1, Vault, NDUFS1, EEF1B2, AC008269.1, MIR2355, KLF7, MIR7845, AC007879.1, AC007879.3, ENSG00000223725, CREB1, SAILR, LOC105373854, PIKFYVE, ACADL, ERBB4, ABCA12, AC092844.1, FN1, ENSG00000230695, ENSG00000287498, TNS1, SLC11A1, CTDSP1,
USP37, CNOT9, PLCD4, BCS1L, ZNF142, TTLL4, CYP27A1, LOC124906119, IHH, NHEJ1, CNPPD1, ENSG00000290093, TUBA4A, MIR153-1, DNPEP, DNPEP-AS1, CHPF, TMEM198, OBSL1, STK11IP, FARSB, ACSL3, KCNE4, SCG2, AP1S3,
ENSG00000286239, MRPL44, FAM124B, DOCK10, IRS1, AC010735.2, RHBDD1, ENSG00000290086, COL4A4, COL4A3, MFF, MFF-DT, SCYGR10, RNA5SP121, DNER, SLC16A14, SP110, ENSG00000289157, CAB39, ITM2C, C2orf72, PSMD1, ARMC9, LINC00471, ECEL1P2,
ECEL1, EFHD1, NGEF, LOC101928881, ATG16L1, UGT1A5, UGT1A1, MROH2A, COPS8, COPS8-DT, RAB17, RAB17-DT, AC104667.1, RAMP1, SCLY, LINC02610, AC012485.1, ASB1, AC016999.1, TWIST2, COPS9, AC124861.2, AC124861.1, RNPEPL1, GPR35,
MAB21L4, UICLM, MTERF4, ENSG00000289253, PPP1R7, PASK, STK25, ENSG00000289555, DTYMK, ING5, ENSG00000289556, C20orf96, ZCCHC3, NRSN2-AS1, TRIB3, RBCK1, SRXN1, TMEM74B, NSFL1C, RNU6-917P, SIRPB1, ENSG00000260861, UBOX5, FASTKD5, ATRN,
CDC25B, PANK2, ENSG00000229539, PRNP, SLC23A2, LAMP5-AS1, ENSG00000273998, AL121892.1, BFSP1, KAT14, SMIM26, ENSG00000284776, RN7SL690P, RALGAPA2, NKX2-4, LOC105372558, THBD, CD93, ENSG00000279164, NXT1, ENSG00000234832, CST13P, CST5, CST7, ENTPD6,
ABHD12, GINS1, NINL, NANP, ZNF337-AS1, HM13-AS1, PDRG1, HCK, TM9SF4, ASXL1, NOL4L, ENSG00000286311, CDK5RAP1, ENSG00000288878, CBFA2T2, AHCY, PIGU, MYH7B, GSS, TRPC4AP, ENSG00000235214, EIF6, UQCC1, ENSG00000230155, ERGIC3,
SPAG4, CPNE1, RBM12, ROMO1, NFS1, PHF20, SCAND1, AL035420.1, AL035420.3, DLGAP4, DSN1, SAMHD1, SRC, BLCAP, AL391095.1, SNHG17, SACK1D, DHX35, ENSG00000261431, AL023803.3, L3MBTL1, SGK2, FITM2, TTPAL, AL118522.1,
YWHAB, AL008725.1, KCNS1, AL021578.1, SDC4, TP53TG5, PIGT, WFDC2, WFDC8, WFDC10B, MIR3617, DNTTIP1, WFDC3, TNNC2, SNX21, ZSWIM1, CTSA, NEURL2, ZNF335, ZNF334, ZMYND8, ENSG00000289848, ARFGEF2, CSE1L, CSE1L-DT,
DDX27, ZFAS1, SNORD12C, SNORD12B, ENSG00000274760, ENSG00000277967, B4GALT5, KRT18P4, SNAI1, RIPOR3-AS1, NFATC2, SALL4, ZFP64, AL109930.1, ZNF217, PFDN4, DOK5, CASS4, TFAP2C, RBM38, ENSG00000218018, GNAS, EDN3, CDH4, LSM14B,
ENSG00000289236, MTG2, ENSG00000289537, ADRM1, RPS21, RPS21-DT, AL499627.2, AL357033.3, SLCO4A1-AS1, MRGBP, OGFR, OGFR-AS1, DIDO1, GID8, NKAIN4, ARFGAP1, PPDPF, RTEL1-TNFRSF6B, RTEL1, ZBTB46, TPD52L2, ENSG00000268858, ENSG00000290226, UCKL1, RGS19,
PCMTD2, LOC102724023, HSPA13, LOC105372738, USP25, BTG3, C21orf91, JAM2, APP, APP-DT, LTN1, RWDD2B, ENSG00000156273, GRIK1-AS3, TIAM1, SCAF4, URB1, ENSG00000256073, CFAP298, CFAP298-TCP10L, SYNJ1, PAXBP1-AS1, PAXBP1, EPCIP-AS1, OLIG1,
AP000282.1, ENSG00000223799, IL10RB, IFNAR1, ENSG00000289238, DNAJC28, GART, SON, DONSON, ENSG00000237945, ENSG00000249209, SLC5A3, MRPS6, ENSG00000272657, KCNE1, RCAN1, ENSG00000288711, CLIC6, RUNX1-AS1, SETD4, ENSG00000236677, CBR1, ENSG00000289001, DOP1B, TTC3,
PIGP, AP001432.1, ERG, ETS2, ENSG00000289445, PSMG1, AF129408.1, GET1, GET1-SH3BGR, LCA5L, SH3BGR, BACE2, MIR3197, MX1, PCSEAT, UMODL1, UMODL1-AS1, TFF1, SLC37A1, NDUFV3, PKNOX1, HSF2BP, RRP1B, PDXK, AGPAT3,
CFAP410, AP001062.2, KRTAP12-5P, UBE2G2, ENSG00000236519, SUMO3, PTTG1IP, ENSG00000289009, ITGB2, ITGB2-AS1, SLX9, LINC01547, COL18A1, SLC19A1, LOC101928796, FTCD, SPATC1L, ENSG00000228404, MCM3AP, YBEY, DIP2A, ENSG00000289421, AP000547.3, TPTEP1, PARP4P3,
IL17RA, SLC25A18, ATP6V1E1, LINC00528, TUBA8, DGCR5, HIRA, MRPL40, UFD1-AS1, C22orf39, GP1BB, GNB1L, RTL10, ENSG00000289960, COMT, MIR4761, TANGO2, RANBP1, CRKL, LINC01637, LOC107985532, MIR301B, PPIL2, YPEL1, ENSG00000233720,
IGLV6-57, IGLV1-40, ENSG00000253631, ZNF280B, ZNF280A, ENSG00000253120, ENSG00000254240, IGLV3-19, GNAZ, GUSBP11, ENSG00000290440, CHCHD10, SLC2A11, AP000350.5, MIF, ENSG00000218537, KIAA1671, ENSG00000226912, ENSG00000231369, MN1, TTC28, CCDC117, ZNRF3, KREMEN1, GAS2L1,
AP1B1, ENSG00000290778, ASCC2, RNF215, MTFP1, PES1, SLC35E4, OSBP2, RNF185, MIR3928, RNU6-1128P, SFI1, PISD, SLC5A4, FBXO7, TIMP3, HMGXB4, TOM1, AL008635.1, RBFOX2, Z95114.4, APOL3, AL022313.4, CACNG2, ENSG00000234688,
CSF2RB, LL22NC01-81G9.3, ENSG00000201078, GGA1, ENSG00000100101, NOL12, ANKRD54, EIF3L, MICALL1, POLR2F-AS1, PLA2G6, KDELR3, DDX17, CBY1, FAM227A, TOMM22, ENSG00000228274, APOBEC3A, APOBEC3C, ENSG00000284554, APOBEC3H, AL031590.1, RPL3, SYNGR1, MIEF1,
ATF4, GRAP2, TNRC6B, ENSG00000261202, ST13, XPNPEP3, L3MBTL2, ENSG00000235513, RANGAP1, TOB2, ENSG00000289841, PHF5A, SNU13, C22orf46P, CCDC134, SEPTIN3, NAGA, Z99716.2, SMDT1, LINC01315, NFAM1, POLDIP3, Z93241.1, RNU12, A4GALT
